Disease: combined oxidative phosphorylation deficiency 22
Species: Homo sapiens
Database: GenCC gene-disease validity submissions
Identifier: MONDO:0020727

Genes (1):
- ATP5F1A (ATP synthase F1 subunit alpha): limited (unknown, Labcorp Genetics (formerly Invitae)) PMID:17387143 PMID:23596069
